serotonin receptor activity (GO:0099589)
Drosophila melanogaster, FlyEnrichr library GO Molecular Function 2018

Set type: genes annotated to a Gene Ontology molecular function

Genes (9):
- 5-HT1A (5-hydroxytryptamine (serotonin) receptor 1A)
- 5-HT1B (5-hydroxytryptamine (serotonin) receptor 1B)
- 5-HT2A (5-hydroxytryptamine (serotonin) receptor 2A)
- 5-HT2B (5-hydroxytryptamine (serotonin) receptor 2B)
- 5-HT7 (5-hydroxytryptamine (serotonin) receptor 7)
- Dop1R1 (Dopamine 1-like receptor 1)
- mAChR-A (muscarinic Acetylcholine Receptor, A-type)
- mAChR-B (muscarinic Acetylcholine Receptor, B-type)
- Oamb (Octopamine receptor in mushroom bodies)
